Organism: Homo sapiens
Source: DIANA-TarBase v9

Targets supported by HITS-CLIP (3):
G3BP2 ORMDL3 TOX4

Targets supported by qCLASH (1):
LSM4

microRNA: hsa-miR-4632-3p
